Philodryas olfersii: curated Gene Ontology annotations
Source: UniProt-GOA
Evidence codes: EXP inferred from experiment; ISS sequence or structural similarity

extracellular region (cellular component, GO:0005576)
- A7X4K7 (Waprin-Phi2): located in, ISS
- Q09GJ8 (Snaclec subunit A): located in, EXP PMID:16857193
- A7X4M7 (Waprin-Phi3): located in, ISS
- Q09GK0 (Snaclec subunit B): located in, EXP PMID:16857193
- A7X4K1 (Waprin-Phi1): located in, ISS
- Q09GJ9 (Cysteine-rich venom protein): located in, EXP PMID:16857193

venom-mediated disruption of cell wall in another organism (biological process, GO:0044278)
- A7X4K7: involved in, ISS
- A7X4M7: involved in, ISS
- A7X4K1: involved in, ISS
